Organism: Homo sapiens
Source: ChEA3 tissue library, other lower GI
Content: genes co-expressed with the factor in samples of this tissue

Co-expressed genes (300):
PUS7L, RICTOR, BRWD1, ZNF736, ZNF493, PHF20L1, ZBTB37, ZNF280D, ATAD2B, ZNF638, RIF1, ZNF644, USP37, ZNF484, SCAF11, INO80D, MTAP, PPIP5K2, ZNF678, NSD3, PHC3, RBM12B, ALG10B, KANSL1L, ZNF780B,
PIAS2, ZDHHC21, ZNF292, ZNF780A, TOGARAM1, RP11-536C10.3, ANGEL2, AEBP2, ARIH1, PIK3C3, DNAJB14, ZNF235, ZNF254, PCM1, ZNF782, ZNF441, MAP3K1, UBE3A, PTPN4, CHD1, ZBTB44, PHIP, PEX1, ZNF808, MORC3,
N4BP2L2, CREB1, CHML, ZNF148, ZNF28, TBL1XR1, TPH2, WRN, ZNF37A, MON2, ACVR2B, TRPM7, PTBP2, HYCC2, SMAD2, RGPD6, MKLN1, MRPL42, ZNF451, AC073052.1, ZNF721, ZZZ3, SENP6, STXBP4, SNX13,
HACE1, SMCHD1, FBXL4, MATR3, RLF, MED13, RC3H1, CACUL1, AC092881.1, ZNF594, ZNF207, RALGAPA1, TAS2R19, ZMYM2, SPATA6L, PCNX4, ZNF772, ZNF519, NHLRC2, ZNF43, ATF7IP, TAS2R64P, CACNB4, PRDM5, CH17-64J14.4,
MLH3, ZNF417, ZNF33B, PFN1P2, GPATCH2L, ICE2, FANCM, ZNF124, UBA6, PDK1, KCNV1, TRIM33, PARP8, INTS6, MMS22L, HTRA4, HERC4, TAS2R31, NPAT, ZNF17, CLN5, ZNF33A, B4GALNT2, LNPEP, PTAR1,
AC000367.1, MDM4, USP33, GNAI3, SP4, KRABD5, EVI5, TRIP11, CEP85L, N4BP2, G2E3, ATM, EFCAB13, RANBP2, GEN1, MGA, LTN1, ARHGAP42, MIB1, GGNBP1, ZNF121, ATR, LRIG2, CTDSPL2, UHRF2,
SP3, WHAMMP2, NKTR, RNF217, ZNF197, RGPD8, MAB21L3, RP11-453N18.1, RBM26, USP15, APPBP2, REST, DCP2, ZNF81, TET2, ZFP30, UGGT2, DMXL1, STAG2, PGGT1B, MAP4K3, USP45, TAS2R15P, MCM9, PDE7A,
PHF3, NAA25, BRWD3, HECTD1, ZNF480, ZNF37BP, BMPR1A, ASB4, RUFY3, ZNF91, RUFY2, ZNF549, BRAF, DELEC1, ZNF699, UBR3, ZFYVE16, ARHGAP5, CLOCK, PIK3C2A, KLHL7, SMC6, KLHL28, LRP6, RAPGEF6,
RP11-1023L17.1, CAPS2, ZNF12, MARCHF7, XPO4, JMJD1C, SMAD4, ZNF107, RBM15, DZIP3, RLIM, MRE11, ZNF510, SPAG9, HOOK3, ZNF564, ZNF84, GPR137C, ZNF264, ZNF587B, REL, SNX14, PPP6R3, TMEM106B, ZNF140,
CASD1, DCUN1D1, ZNF286A, SMG1, RO60, DNTTIP2, ZNF525, DIS3, RP11-437B10.1, GDAP2, CLASP2, STAG1, TEX35, RNF138, TMF1, OR11A1, POU2F1, ATF2, RP11-749H20.3, ZNF680, AQR, ODF2L, NUP58, DENND4A, ZYG11B,
TAS2R14, SRD5A1, DPY19L4, ITCH, SHPRH, KTN1, VPS54, ZNF44, PAXBP1, RASA1, TPR, AKAP11, RBAK, DOP1A, ZBTB41, ARFGEF1, SCFD1, VCPIP1, CYB5R4, ZNF75D, CAND1, MAP3K2, BAZ2B, MPHOSPH9, ATRX,
RASA2, DDHD1, TRIM13, TASOR, ZNF529, RB1CC1, HECTD2, SLC35F5, ZGRF1, DICER1, IPO11, RP11-9J18.1, TEX9, KIAA0586, ZC3H11D, TPRXL, ZBED6, ZNF260, ARID2, NRIP1, ZNF624, UBE2W, TAOK1, TYW5, SMAD5

Transcription factor: ZNF141 (zinc finger protein 141)
